oxagrelate
Homo sapiens, DrugCentral

Targets (5):
- PDE1A (phosphodiesterase 1A): pKi 5; enzyme
- PDE1B (phosphodiesterase 1B): pKi 5; enzyme
- PDE1C (phosphodiesterase 1C): pKi 5; enzyme
- PDE3A (phosphodiesterase 3A): pKi 5.85; enzyme
- PDE3B (phosphodiesterase 3B): pKi 5.85; enzyme
